absent circulating adrenaline
Mus musculus, Mouse Genome Informatics, Mammalian Phenotype annotations of single-gene genotypes

absence in the circulation of a catecholamine hormone that stimulates the adrenergic receptors and causes systemic vasoconstriction and gastrointestinal relaxation, stimulates the heart, and dilates bronchi and cerebral vessels

Identifier: MP:0001742
Synonyms: absence of circulating adrenaline; absence of epinephrine
Parent terms: is a abnormal circulating adrenaline level

Genes whose perturbation gives this phenotype (2):
- Dbh (dopamine beta hydroxylase): Dbh<tm1Rpa>/Dbh<tm1Rpa> PMID:7715704
- Nr3c1 (nuclear receptor subfamily 3, group C, member 1): Nr3c1<tm1Gsc>/Nr3c1<tm1Gsc> PMID:10357937; Nr3c1<tm2.1Gsc>/Nr3c1<tm2.1Gsc> PMID:10357937
